Disease: autosomal recessive limb-girdle muscular dystrophy type 2S
Species: Danio rerio
Database: Alliance of Genome Resources disease annotations
Description: An autosomal recessive limb-girdle muscular dystrophy that has material basis in homozygous mutation in the TRAPPC11 gene on chromosome 4q35.
Identifier: DOID:0110287
Synonyms: AUTOSOMAL RECESSIVE LIMB-GIRDLE MUSCULAR DYSTROPHY TYPE R18; LGMD2S; LGMDR18; limb-girdle muscular dystrophy, autosomal recessive 18; limb-girdle muscular dystrophy, type 2S; TRAPPC11-RELATED CONDITION
Parent terms: is a autosomal recessive limb-girdle muscular dystrophy
Evidence codes: IEA electronic annotation; TAS traceable author statement

Associated genes (1):
- trappc11 (trafficking protein particle complex subunit 11): implicated, TAS PMID:36827861 | implicated via orthology, IEA based on TRAPPC11 (Hsa)
